# eukaryotic translation initiation factor 3 complex, eIF3e

Organism: Mus musculus
Source: Gene Ontology annotations
Aspect: cellular component
Evidence codes: IBA biological aspect of ancestor; IEA electronic annotation

An eukaryotic translation initiation factor 3 complex that contains the PCI-domain protein eIF3e.

Genes annotated directly (2):
- Eif3e (eukaryotic translation initiation factor 3, subunit E): part of, IBA; IEA
- Eif3a (eukaryotic translation initiation factor 3, subunit A): part of, IBA

Identifier: GO:0071540
Synonyms: eIF3e-containing eukaryotic translation initiation factor 3 complex
Parent terms: is a eukaryotic translation initiation factor 3 complex
